Gene set: MP_ABNORMAL_INTERLEUKIN_18_SECRETION
Species: Mus musculus
Database: MSigDB 2026.2.Mm, Mammalian Phenotype Ontology
Description: anomaly in the production or release of a cytokine which enhances the cytotoxic activity of NK cells and cytotoxic T-cells and appears to play a role both as neuroimmunomodulator and in the induction of mucosal immunity
Exact source: MP:0008683

Members (13):
Atg16l1 Slc15a4 Peli2 Mefv Nek7 Nlrp3 Aim2 Nlrp6 Casp4 Gbp5 Cd209b Abraxas2 Pycard
